# PCYT2

Organism: Homo sapiens
Source: miEAA, miRTarBase mature

microRNAs (17):
- hsa-let-7b-5p
- hsa-miR-1292-3p
- hsa-miR-1911-3p
- hsa-miR-3130-3p
- hsa-miR-335-5p
- hsa-miR-3960
- hsa-miR-4285
- hsa-miR-4632-3p
- hsa-miR-4645-5p
- hsa-miR-4673
- hsa-miR-4707-3p
- hsa-miR-4726-3p
- hsa-miR-4742-5p
- hsa-miR-4786-5p
- hsa-miR-6789-3p
- hsa-miR-7108-3p
- hsa-miR-8072
